Organism: Homo sapiens
Source: DrugCentral

Targets (6):
- C5 (complement C5): pKd 6.19; secreted
- EPHX2 (epoxide hydrolase 2): inhibitor; pIC50 5.3; enzyme
- FPR1 (formyl peptide receptor 1): gpcr
- PTGS1 (prostaglandin-endoperoxide synthase 1): inhibitor; mechanism of action; pIC50 6.068; enzyme
- PTGS2 (prostaglandin-endoperoxide synthase 2): inhibitor; mechanism of action; pIC50 4.44; enzyme
- SHMT2 (serine hydroxymethyltransferase 2): pIC50 5.71; enzyme

Compound: oxaprozin
